cannabinoid signaling pathway
Homo sapiens, Gene Ontology annotations

A G protein-coupled receptor signaling pathway initiated by a cannabinoid binding to its receptor on the cell surface, and ending with the regulation of a downstream cellular process, e.g. transcription. Cannabinoids are a class of diverse chemical compounds that include the endocannabinoids and the phytocannabinoids.

Identifier: GO:0038171
Synonyms: cannabinoid receptor signaling pathway; cannabinoid-activated signaling pathway; cannabinoid-mediated signaling pathway
Parent terms: is a G protein-coupled receptor signaling pathway
Child terms with annotated genes: endocannabinoid signaling pathway (1)
Aspect: biological process
Evidence codes: IDA direct assay; IEA electronic annotation; IMP mutant phenotype

Genes annotated directly (3):
- CNR2 (cannabinoid receptor 2): involved in, IMP PMID:32917725
- GPR55 (G protein-coupled receptor 55): involved in, IEA
- CNR1 (cannabinoid receptor 1): involved in, IDA PMID:17895407

Further genes annotated to more specific terms (1):
- ALOX15B (arachidonate 15-lipoxygenase type B)
